Gene list: G-protein coupled serotonin receptor activity (GO:0004993)
Species: Drosophila melanogaster
Database: FlyEnrichr library GO Molecular Function 2018
Set type: genes annotated to a Gene Ontology molecular function

Genes (9):
- 5-HT1A (5-hydroxytryptamine (serotonin) receptor 1A)
- 5-HT1B (5-hydroxytryptamine (serotonin) receptor 1B)
- 5-HT2A (5-hydroxytryptamine (serotonin) receptor 2A)
- 5-HT2B (5-hydroxytryptamine (serotonin) receptor 2B)
- 5-HT7 (5-hydroxytryptamine (serotonin) receptor 7)
- Dop1R1 (Dopamine 1-like receptor 1)
- mAChR-A (muscarinic Acetylcholine Receptor, A-type)
- mAChR-B (muscarinic Acetylcholine Receptor, B-type)
- Oamb (Octopamine receptor in mushroom bodies)
